GO term: acetylation-dependent protein binding
Species: Rattus norvegicus
Database: Gene Ontology annotations
Description: Binding to a protein upon acetylation of the target protein.
Identifier: GO:0140033
Parent terms: is a modification-dependent protein binding
Aspect: molecular function
Evidence codes: IEA electronic annotation; ISO sequence orthology

Genes annotated directly (2):
- Ep300 (EP300 lysine acetyltransferase): enables, ISO
- Brd2 (bromodomain containing 2): enables, IEA; ISO
